Set: MY-M12
Species: Homo sapiens
Database: Harmonizome dataset COSMIC Cell Line Gene CNV Profiles
Description: cell line derived from -666 (Catalogue of Somatic Mutations In Cancer)
Set type: cell line
Association: gene-cell line associations by copy number variation of gene across cell lines
Measurement: copy number variation by microarray

Low copy number (6):
- TRA (T cell receptor alpha locus)
- TRGC2 (T cell receptor gamma constant 2)
- TRAC (T cell receptor alpha constant)
- TRDC (T cell receptor delta constant)
- ADAM6 (ADAM metallopeptidase domain 6 (pseudogene))
- TARP (TCR gamma alternate reading frame protein)
